# hsa-miR-133a

Organism: Homo sapiens
Source: miRecords validated targets

Validated targets (9):
- CASP9 (caspase 9): PMID 17715156
- FSCN1 (fascin actin-bundling protein 1): PMID 20160723
- HCN2 (hyperpolarization activated cyclic nucleotide gated potassium and sodium channel 2): PMID 18458081
- KCNH2 (potassium voltage-gated channel subfamily H member 2): PMID 17344217
- KCNQ1 (potassium voltage-gated channel subfamily Q member 1): PMID 17443681
- KLF15 (KLF transcription factor 15): PMID 19720047
- KRT7 (keratin 7): PMID 19378336
- PKM (pyruvate kinase M1/2): PMID 18464261
- RHOA (ras homolog family member A): PMID 19644046
